Organism: Homo sapiens
Source: Harmonizome dataset InterPro Predicted Protein Domain Annotations
Set type: protein domain
Association: protein-protein domain associations by sequence similarity to domain signatures
Measurement: association by computational motif search

Genes (12):
- CES1 (carboxylesterase 1)
- CES2 (carboxylesterase 2)
- CES4A (carboxylesterase 4A)
- NLGN1 (neuroligin 1)
- TG (thyroglobulin)
- NLGN4Y (neuroligin 4 Y-linked)
- NLGN2 (neuroligin 2)
- NLGN3 (neuroligin 3)
- NLGN4X (neuroligin 4 X-linked)
- ACHE (acetylcholinesterase (Yt blood group))
- BCHE (butyrylcholinesterase)
- CES5A (carboxylesterase 5A)

Gene set: Carboxylesterase type B, conserved site
Link: https://www.ebi.ac.uk/interpro/entry/IPR019819
